Organism: Homo sapiens
Source: Harmonizome
Statements describing functions of genes distilled from biomedical publications

## bathing
Genes: NPR3, TGM1

## muor
Genes: OPRD1, OPRM1

## phytoestrogen
Any compound produced by a plant that happens to have estrogenic activity. (Chemical Entities of Biological Interest Ontology, CHEBI_76989)
Genes: ESR1, ESR2, NR1I2, PGR

## osteoarticular
Genes: CSF2, TNF

## saa2
serum amyloid A2.  (NCBI Entrez Gene Database, 6289)
Genes: ATF5, IL1B, SAA1, SAA2

## c1r
complement component 1, r subcomponent.  (NCBI Entrez Gene Database, 715)
Genes: C1R, C1S

## zafirlukast
A carbamate ester that has formula C31H33N3O6S. (Chemical Entities of Biological Interest Ontology, CHEBI_10100)
Genes: CYP2C9, CYP3A4

## balding
Genes: AR, CDKN2A, DKK1, SMAD3, TGFB1, TGFB1I1

## dyspraxia
Genes: FOXP1, FOXP2

## chlorambucil
Genes: AKT2, ALB, ARHGEF6, CD38, DEK, GSTA1

## sin
The series of molecular signals, mediated by the small GTPase Ras, that results in the initiation of contraction of the contractile ring, at the beginning of cytokinesis and cell division by septum formation. The pathway coordinates chromosome segregation with mitotic exit and cytokinesis. (Gene Ontology, GO_0031028)
Genes: BCAR1, IRF3

## mir34
Genes: KIT, MIR34A, MIR34B, MIR34C, SNAI1, TP53

## acetonide
Genes: IL6, NR3C1, VEGFA

## mak3
Genes: ARL8B, NAA30, NAA50, TP53

## cobblestone
Genes: CD34, FLT3

## diencephalon
The posterior subdivision of the forebrain. (BRENDA Tissue and Enzyme Source Ontology, BTO_0000342)
Genes: ALDH1A2, SHH, TARDBP

## p00008
Genes: TNFRSF14, TNFRSF6B

## pacg
Genes: ABCC5, CALCRL, CYP1B1, MMP9, MYOC, PRSS56

## gng2
guanine nucleotide binding protein (G protein), gamma 2. This gene encodes one of the gamma subunits of a guanine nucleotide-binding protein. Such proteins are involved in signaling mechanisms across membranes. Various subunits forms heterodimers which then interact with the different signal molecules. [provided by RefSeq, Aug 2011] (NCBI Entrez Gene Database, 54331)
Genes: GNG2, NTNG2

## mir27ab
Genes: MIR27A, MIR27B, SEMA6A

## tcrsignaling
Genes: CD247, VAV1

## ma1
Genes: BAX, CASP3, CASP9

## bbsome
A protein complex that associates with the primary cilium and is involved in cilium biogenesis; consists of seven conserved proteins: BBS1, BBS2, BBS4, BBS5, BBS7, BBS8 and BBS9. (Gene Ontology, GO_0034464)
Genes: ARL6, BBIP1, CEP290, LZTFL1

## hypercatabolic
Genes: EEF1A1, SHC1

## harlequin
Genes: ABCA12, AIFM1, CST6, MFN1

## papc
Genes: CXCL8, ICAM1, IL6, VCAM1

## sensenbrenner
Genes: IFT122, IFT43, WDR19, WDR35

## mir3395p
Genes: BACE1, MIR339

## mc710
Genes: F10, F7

## pypaf2
Genes: IL1B, NLRP10, NLRP2, NLRP7


Collection: GeneRIF Biological Term Annotations
